microRNA set: ABCC1
Species: Homo sapiens
Database: miEAA, NPInter mature

microRNAs (5):
hsa-miR-125b-5p hsa-miR-16-1-3p hsa-miR-23b-3p hsa-miR-339-5p hsa-miR-615-3p
